ZNF573 (Homo sapiens): relations recorded in curated interaction databases

ZNF573 interacts with APEX1 (BioGRID) [PMID 28986522]; CUL3 (BioGRID) [PMID 35563538]; EGFR (BioGRID) [PMID 28065597]; ELAVL1 (BioGRID) [PMID 19322201]; TRIM28 (IntAct/BioGRID) [PMID 28514442, 33961781]; VIRMA (BioGRID) [PMID 29507755].